Impaired vibration sensation in the lower limbs
Homo sapiens, DisGeNET, all sources

UMLS: C1849134
Class: Finding

Score 0.1 to 0.3 (39):
- ABCD1 (ATP binding cassette subfamily D member 1)
- GCH1 (GTP cyclohydrolase 1)
- HARS1 (histidyl-tRNA synthetase 1)
- HINT1 (histidine triad nucleotide binding protein 1)
- HSPD1 (heat shock protein family D (Hsp60) member 1)
- KIF5A (kinesin family member 5A)
- MT-ATP6 (mitochondrially encoded ATP synthase 6)
- PDK3 (pyruvate dehydrogenase kinase 3)
- PDYN (prodynorphin)
- PEX6 (peroxisomal biogenesis factor 6)
- ALDH18A1 (aldehyde dehydrogenase 18 family member A1)
- RTN2 (reticulon 2)
- SPAST (spastin)
- SPG7 (SPG7 matrix AAA peptidase subunit, paraplegin)
- VAMP1 (vesicle associated membrane protein 1)
- VCP (valosin containing protein)
- SLC33A1 (solute carrier family 33 member 1)
- CYP7B1 (cytochrome P450 family 7 subfamily B member 1)
- WASHC5 (WASH complex subunit 5)
- SCO2 (synthesis of cytochrome C oxidase 2)
- POLR3A (RNA polymerase III subunit A)
- FLRT1 (fibronectin leucine rich transmembrane protein 1)
- SACS (sacsin molecular chaperone)
- BSCL2 (BSCL2 lipid droplet biogenesis associated, seipin)
- FLVCR1 (FLVCR choline and heme transporter 1)
- ATL1 (atlastin GTPase 1)
- DARS2 (aspartyl-tRNA synthetase 2, mitochondrial)
- TDP1 (tyrosyl-DNA phosphodiesterase 1)
- KLHL9 (kelch like family member 9)
- WDR48 (WD repeat domain 48)
- GBA2 (glucosylceramidase beta 2)
- KLC2 (kinesin light chain 2)
- SLC52A2 (solute carrier family 52 member 2)
- SPG11 (SPG11 vesicle trafficking associated, spatacsin)
- NIPA1 (NIPA magnesium transporter 1)
- CPT1C (carnitine palmitoyltransferase 1C)
- SAMD9L (sterile alpha motif domain containing 9 like)
- ARSI (arylsulfatase family member I)
- PTPRQ (protein tyrosine phosphatase receptor type Q)
